Organism: Mus musculus
Source: miEAA, miRWalk GO mature

microRNAs (5):
- mmu-miR-124-3p
- mmu-miR-15a-5p
- mmu-miR-181a-5p
- mmu-miR-301b-3p
- mmu-miR-362-5p

microRNA set: GO0042587 glycogen granule
